Organism: Schizosaccharomyces pombe
Source: PomBase single-locus phenotype annotations

Genes whose perturbation gives this phenotype (1):
- end4 (clathrin adaptor End4): end4delta (deletion, microscopy) PMID:21832151

Phenotype: protein mislocalized to prospore membrane
A cell phenotype in which a protein that is not normally found in the prospore membrane is observed there.
Identifier: FYPO:0004447
Synonyms: protein mislocalised to prospore membrane; protein mislocalized to forespore membrane
Parent terms: is a mislocalized protein
